# arsenite

Organism: Homo sapiens
Source: Harmonizome dataset CTD Gene-Chemical Interactions
Set type: chemical
Association: gene-chemical associations by manual literature curation
Measurement: association by literature curation

An arsenite ion resulting from the removal of all three protons from the hydroxy groups of arsenous acid. (Chemical Entities of Biological Interest Ontology, CHEBI_29866)

Genes (182):
NOTCH1, HSPA8, GCLC, ANXA1, ATF4, SMAD2, SLC2A1, KRT10, EHMT2, HSPA9, PGR, CDH2, THBD, HSF1, NEFL, EIF2A, NR1I3, SLCO1B1, RPS6KA5, NR1I2, RPS6KB1, PARP1, TP63, NFE2L1, EIF5A,
ZFAND2A, EIF4BP1, VIM, EXOC6, CDC20, MAPK8, MAPKAPK2, GCLM, PTGS2, PSMA1, MAP3K8, SNAP25, GSTP1, AQP9, RGS9, SYNCRIP, HIF1A, GAPDH, CCNB1, MAPK3, SIRT1, BACH1, JUN, ALAD, MAPK1,
HSPD1, H3-4, MCL1, AQP3, TP53, EIF4G1, KEAP1, CAV1, HSPA5, GADD45A, APEX1, PRKDC, AIFM1, GSR, SERPINE1, BAX, CYP1A2, MKNK1, VCAM1, ESR1, CEBPB, CRYAB, PDCD4, AIP, CDKN1A,
NKRF, TIMM17A, POLB, BBC3, GPX1, PDPK1, NFKB1, KRT8, CTNNB1, EIF4E, ABCC1, TXNL1, OGG1, PML, EIF2S1, SHC1, ARNT, NQO1, AKT1, SPRY1, SOD1, IVL, FMR1, CASP12, RAC1,
MAPK9, TGFB1, CYCS, TGFB2, PGAM1, AQP7, SLC2A4, CDKN2A, GRB2, XPA, SOD2, YBX1, TGFA, HSPA1B, HMOX1, CDK1, ODC1, MAP2K1, NFKBIA, ENO2, CASP7, HSPB1, NOS3, MAP3K14, PDIA3,
AHR, CDK5R1, SMAD3, VDR, MMP9, ABCC2, EGFR, TXNRD1, SPRY2, GDNF, VEGFA, EIF2AK1, IKBKB, CXCL8, EGF, AS3MT, KRAS, CYP1A1, ELK1, JAG1, GSTO1, CBL, YWHAQ, CASP9, CDH1,
F2, NFE2L2, KRT5, NR3C1, SLC38A2, CYBA, PTEN, RELB, BAK1, RCN3, ATF6, CREBBP, TNF, RELA, MAPK14, DDIT3, CHUK, TIMM23, ID3, PIK3R1, PNP, CASP3, ZFP36, MAPK7, ENO1,
BCL2, MAP2K2, GPX4, KRT19, CCND1, CAT, CABP1

Link: http://ctdbase.org/detail.go?type=chem&acc=C015001
